Organism: Homo sapiens
Source: Harmonizome dataset GAD Gene-Disease Associations
Set type: disease
Association: gene-disease associations curated from genetic association studies
Measurement: genetic association by data aggregation from genome-wide association and other genetic association studies

Genes (65):
ACE, ADD1, ADRB2, ADRB3, AGT, AGTR1, APOA4, APOB, APOC3, APOE, CBS, CCL11, CCR2, CCR5, CD14, CETP, CYP11B2, EDN1, EDNRA, F2, F5, F7, FGB, GNB3, HMOX1,
HP, HSPA1A, HSPA1B, HSPA1L, ICAM1, IL1A, IL1B, IL1R1, IL1RN, IL4, IL4R, IL5RA, IL6, IL9, ITGA2, ITGB2, ITGB3, LDLR, LIPC, LPA, LPL, LTA, MDM2, MMP3, MMP9,
MS4A1, MTHFR, NOS3, NPPA, PON1, PON2, PPARG, SCGB1A1, SCNN1A, SELE, SERPINE1, TIMP1, TNF, TNFRSF1A, TP53

Gene set: restenosis
